Hr96 (Hormone receptor-like in 96)
Drosophila melanogaster, GTRD 18.06

Method: at least one ChIP-seq meta-cluster of the factor in the promoter, -1000 to +100 bp from the transcription start site

Bound genes (22):
amon asRNA:CR43257 CG13531 CG14100 CG34126 CG5611 CG8079 CG8892 CHMP2B eIF2Bbeta fkh HmgZ lncRNA:CR43126 Mal-A5 mRpL41 Mtl Ptpmeg2 Reg-5 RpL23 sp3 Tcs5 Ugalt
